# PD179115

Organism: Homo sapiens
Source: Probes & Drugs

Targets (16):
- GABRA1 (gamma-aminobutyric acid type A receptor subunit alpha1): biochemical pActivity 6.7
- GABRA2 (gamma-aminobutyric acid type A receptor subunit alpha2): biochemical pActivity 6.7
- GABRA3 (gamma-aminobutyric acid type A receptor subunit alpha3): biochemical pActivity 6.7
- GABRA4 (gamma-aminobutyric acid type A receptor subunit alpha4): biochemical pActivity 6.7
- GABRA5 (gamma-aminobutyric acid type A receptor subunit alpha5): biochemical pActivity 6.7
- GABRA6 (gamma-aminobutyric acid type A receptor subunit alpha6): biochemical pActivity 6.7
- GABRB1 (gamma-aminobutyric acid type A receptor subunit beta1): biochemical pActivity 6.7
- GABRB2 (gamma-aminobutyric acid type A receptor subunit beta2): biochemical pActivity 6.7
- GABRB3 (gamma-aminobutyric acid type A receptor subunit beta3): biochemical pActivity 6.7
- GABRD (gamma-aminobutyric acid type A receptor subunit delta): biochemical pActivity 6.7
- GABRE (gamma-aminobutyric acid type A receptor subunit epsilon): biochemical pActivity 6.7
- GABRG1 (gamma-aminobutyric acid type A receptor subunit gamma1): biochemical pActivity 6.7
- GABRG2 (gamma-aminobutyric acid type A receptor subunit gamma2): biochemical pActivity 6.7
- GABRG3 (gamma-aminobutyric acid type A receptor subunit gamma3): biochemical pActivity 6.7
- GABRP (gamma-aminobutyric acid type A receptor subunit pi): biochemical pActivity 6.7
- GABRQ (gamma-aminobutyric acid type A receptor subunit theta): biochemical pActivity 6.7
